GO term: positive regulation of dendrite extension
Species: Canis lupus familiaris
Database: Gene Ontology annotations
Description: Any process that activates or increases the frequency, rate or extent of dendrite extension.
Identifier: GO:1903861
Synonyms: up regulation of dendrite extension; up-regulation of dendrite extension; upregulation of dendrite extension
Parent terms: is a positive regulation of cell growth; is a positive regulation of developmental growth; is a regulation of dendrite extension
Regulates: positively regulates dendrite extension
Aspect: biological process
Evidence codes: IEA electronic annotation

Genes annotated directly: involved in, IEA (12):
CPNE9, ITSN2, NEDD4L, PLAA, PRKN, RASAL1, RIMS1, SMURF1, SYT2, SYT3, SYT4, UNC13A
